PMC4632748 F7
Homo sapiens, Enrichr library PFOCR Pathways 2023

Study: PMC4632748
Set type: genes read from a pathway figure of a published paper
Resource: https://pfocr.wikipathways.org/

Genes (17):
BCL2, CDK6, CYP24A1, EGFR, FOXA1, HOXA1, HOXB1, IGF1, KDM3A, PAG1, PELP1, PIK3CA, PIK3CD, PIK3R2, SRC, TIMP3, ZEB1
